Organism: Homo sapiens
Source: DIANA-TarBase v9

Targets supported by HITS-CLIP (59):
ACTG1, ACTR2, ACTR3, ADGRE5, ALCAM, ANO6, ARHGAP33, ASCC3, ASXL2, ATAD1, BTBD1, BUB1, BZW1, CDV3, CHD9, CREB3, CRIP1, CSDE1, CTPS1, CYTH3, DYNLL2, ELK1, ENSG00000257341, EPHA2, FOSL2,
GANAB, GMPS, HSPH1, KANSL1L, KDM2A, KLHDC2, LBR, MAGED2, MBNL2, NANP, NDUFS1, OGA, PBX3, PKM, PRRC2A, PRRC2C, RMND5A, RSBN1L, SAXO6, SEC31A, SLC7A11, SLC9A6, SPTBN1, SREK1, SRGAP1,
TCTN2, TMED8, TMEM170B, TMOD3, UBN2, UTRN, WSB1, ZBTB4, ZCCHC2

Targets supported by PAR-CLIP (66):
ALOX5 ANKRD50 BACH2 BRPF3 C6orf62 CAMSAP1 CCNE1 CDC42BPA CKB CLCN3 CMTM4 COL19A1 CRELD1 CRYZL1 CWC22 CYFIP2 DAPK1 DAZAP2 DCP2 DNAAF2 DPYS ENAH ERG28 FAT1 FIP1L1
GNL3 GOLGA3 IER5 IRAK1 ITM2B KDM5B KMT5B KNTC1 L3MBTL2 LSR LUC7L3 MARF1 MASTL MSH6 MYH9 NAF1 OPA3 OR10A4 PDK3 PHACTR4 PLS3 PODXL PRR5L PUM2 QSER1
RBM23 REPS1 RSF1 SETDB1 SLC30A1 SLC39A14 SYN2 TACC3 THOC2 TIMM22 TLCD3A TMPO UGCG WDPCP ZBED5 ZFP91

microRNA: hsa-miR-525-5p
